Gene list: regulation of cell fate commitment (GO:0010453)
Species: Caenorhabditis elegans
Database: WormEnrichr library GO Biological Process AutoRIF Predicted zscore
Set type: genes predicted for the term from their co-expression with genes already linked to it

Genes (200):
afd-1, alg-2, arrd-4, atg-2, atg-4.1, B0228.6, bath-10, bath-9, baz-2, bed-2, bet-2, C01G6.3, C05D9.7, C05G5.5, C06B8.7, C06E1.1, C07D10.5, C08F1.10, C08F1.11, C11G6.2, C16H3.3, C17E4.20, C24H12.1, C24H12.3, C35E7.5,
C39B5.2, C40A11.4, C40A11.6, C52B9.8, cam-1, cbp-1, cdc-14, cdc-25.2, cdh-4, cdt-1, cec-4, cec-8, ced-11, ceh-20, ceh-27, ceh-36, ceh-86, cfz-2, chd-3, chd-7, chdp-1, cht-1, citk-1, clec-266, cls-3,
cnd-1, cnt-2, coh-1, cpg-24, crb-1, cst-1, cutl-2, cyd-1, ddr-2, dgn-1, din-1, dmd-5, dpy-21, dpy-22, dpy-27, ebax-1, EEED8.15, efn-4, elt-1, epg-2, epg-7, ergi-1, eya-1, F07H5.13, F08G2.7,
F12F6.1, F13C5.2, F20C5.6, F33E2.5, F33H2.3, F36H5.4, F44F1.6, F46H5.4, F48E3.6, F48F7.6, F53B3.5, F53G2.1, F54D5.5, F59C12.3, faxc-1, fbxb-100, fbxb-77, fbxb-88, fbxc-24, fbxc-25, fbxc-36, fbxc-40, fbxc-51, fkh-2, gei-4,
gldi-4, H28G03.2, ham-1, hil-2, hil-3, his-24, hlh-14, hlh-16, hlh-2, hmg-1.2, hmg-11, hpk-1, htz-1, igcm-3, igcm-4, inx-2, inx-3, K01A2.3, K02E7.5, K10C3.4, K12H6.6, kal-1, kvs-2, lam-3, lbp-1,
ldb-1, let-19, let-418, let-526, lgl-1, lin-32, lin-66, lipl-7, lron-11, lsy-2, mab-20, mdt-9, mec-8, mig-13, mnp-1, ncam-1, ncx-3, nhr-152, nhr-25, nhr-46, nono-1, nrde-3, nsy-1, pbrm-1, pha-4,
pkn-1, pop-1, pxd-1, R04A9.7, rabr-1, sax-3, scpl-3, sdc-1, sdn-1, sex-1, skr-21, sop-2, spig-12, sptf-1, sto-1, sup-26, sup-37, swsn-4, swsn-7, syd-2, T02C1.1, T05H4.11, T09B4.5, T24B8.3, T26C12.3,
tab-1, tam-1, tbx-2, ten-1, tsp-21, ttr-52, ubc-3, unc-130, unc-37, unc-39, unc-84, vab-15, vab-3, vab-7, W04A8.4, Y17G9B.2, Y41D4A.3, Y49A10A.2, Y65A5A.1, Y71F9AL.7, Y82E9BR.17, zeel-1, ZK1053.4, ZK512.1, ztf-6
